GO term: diacylglycerol biosynthetic process
Species: Canis lupus familiaris
Database: Gene Ontology annotations
Description: The chemical reactions and pathways resulting in the formation of diacylglycerol, a glyceride in which any two of the R groups (positions not specified) are acyl groups while the remaining R group can be either H or an alkyl group.
Identifier: GO:0006651
Synonyms: diacylglycerol anabolism; diacylglycerol biosynthesis; diacylglycerol formation; diacylglycerol synthesis; diglyceride biosynthesis
Parent terms: is a diacylglycerol metabolic process; is a acylglycerol biosynthetic process
Aspect: biological process
Evidence codes: IBA biological aspect of ancestor; IEA electronic annotation; ISS sequence or structural similarity

Genes annotated directly (4):
- DGAT2 (diacylglycerol O-acyltransferase 2): involved in, IEA
- MOGAT1 (monoacylglycerol O-acyltransferase 1): involved in, IBA; IEA
- MOGAT2 (monoacylglycerol O-acyltransferase 2): involved in, IBA; IEA
- PLA2G15 (phospholipase A2 group XV): involved in, ISS; IEA
